# P-TEFb-cap methyltransferase complex

Organism: Candidozyma auris
Source: Gene Ontology annotations
Aspect: cellular component
Evidence codes: IEA electronic annotation

A protein complex that is formed by the association of positive transcription elongation factor complex b (P-TEFb) with the mRNA capping methyltransferase.

Genes annotated directly (2):
- B9J08_000171: part of, IEA
- B9J08_004811: part of, IEA

Identifier: GO:0070693
Parent terms: is a nuclear protein-containing complex
